uncharacterized-5
Escherichia coli K-12, iModulonDB, PRECISE 278

Function: Unknown Function
Category: Uncharacterized
Method: independent component analysis of RNA-seq profiles; genes with weights of opposite sign move in opposite directions

Genes (4):
- rnpA (RNase P protein component): weight +0.095
- b3643_1: weight +0.085
- suhB (Nus factor SuhB): weight +0.083
- yidD (membrane protein insertion efficiency factor): weight +0.080
